AMER2 (Homo sapiens): relations recorded in curated interaction databases

AMER2 interacts with APC (IntAct) [PMID 24251807]; DDX39A (BioGRID) [PMID 32393512]; NRAS (BioGRID) [PMID 30639242]; PRNP (IntAct/BioGRID) [PMID 29791485]; RIGI (BioGRID) [PMID 32513696].